Organism: Caenorhabditis elegans
Source: WormEnrichr library Coexpression Predicted GO Biological Process 2018
Set type: genes predicted for the term from their co-expression with genes already linked to it

Genes (200):
nars-1, thum-1, vbh-1, hip-1, tbcd-1, farl-11, nos-1, rpn-2, ttc-7, F26F2.7, snf-6, xpo-3, Y54E10A.11, rpn-1, sqv-5, pph-5, egg-4, cra-1, top-3B, mlst-8, hsp-6, sec-23, nhl-2, sep-1, cdc-48.2,
npp-14, rpl-11.1, gsy-1, mex-1, clh-5, klp-19, R06F6.8, mrp-7, tbc-9, T04A8.7, tat-3, taf-6.2, dhhc-8, cin-4, Y54E2A.4, vps-35, zyg-8, gla-3, rde-1, cgh-1, ocrl-1, uba-1, msh-6, cyld-1, cpb-1,
cdc-48.1, let-711, cpg-1, prg-1, sqv-1, fln-1, sdha-2, cept-2, ints-2, wrn-1, vacl-14, pigk-1, cyp-31A3, odr-8, chc-1, sec-31, gpa-16, rde-12, ears-1, cye-1, vha-7, vps-11, mars-1, Y41D4A.4, rnp-8,
slfl-5, vit-6, gex-3, npp-7, cars-1, elli-1, exos-4.2, vps-15, K04C1.5, F25G6.9, pst-1, kca-1, mel-28, hrde-1, him-6, gld-4, sart-3, iars-2, cpg-2, sqv-2, cogc-1, K12D12.5, Y57A10A.31, zwl-1, cogc-4,
rps-4, daz-1, zyg-9, acly-2, pygl-1, mre-11, rabx-5, csr-1, pup-2, cpar-1, Y54E10A.6, rme-1, egg-5, dro-1, dagl-2, hipr-1, tsg-101, dab-1, copb-1, kars-1, par-3, ced-3, efa-6, wago-4, acl-8,
ppw-1, nmy-2, glh-2, rrf-3, tars-1, gld-1, npp-6, F22G12.4, clk-2, ife-3, sec-16A.1, hpo-9, erfa-3, smgl-1, dna-2, rme-8, rga-3, haf-2, copa-1, letm-1, uba-2, rme-2, skpo-1, gfat-1, gfat-2,
xpd-1, C01F1.6, puf-3, ima-2, par-4, dhhc-7, wee-1.3, ints-1, T09F3.2, nuo-5, qns-1, nprt-1, copg-1, psme-4, lin-41, hsp-90, F44E7.4, pad-1, luc-7L3, pifk-1A, skih-2, glp-1, sqv-4, phka-1, ppfr-4,
hcp-1, Y119D3B.14, hpo-11, plk-2, pold-1, hrpk-1, npp-9, puf-8, mut-7, cul-3, cyp-31A2, inpp-5K, T05H10.1, hsp-1, wve-1, lip-1, mrp-4, marc-6, puf-5, vps-54, lin-36, tsn-1, fkb-6, M04F3.5, cand-1

Gene set: nucleotide-sugar metabolic process (GO:0009225)
